Organism: Mus musculus
Source: Mouse Genome Informatics, Mammalian Phenotype annotations of single-gene genotypes

Genes whose perturbation gives this phenotype (5):
- Awat2 (acyl-CoA wax alcohol acyltransferase 2): Awat2<tm1.2Golc>/Awat2<tm1.2Golc> PMID:32851726; Awat2<tm1.2Golc>/Y PMID:32851726
- Chuk (conserved helix-loop-helix ubiquitous kinase): Chuk<tm1Mka>/Chuk<tm1Mka> PMID:11053261
- Frem1 (Fras1 related extracellular matrix protein 1): Frem1<bat>/Frem1<bat> PMID:21507892
- Plg (plasminogen): Plg<tm1Jld>/Plg<tm1Jld> PMID:9473227
- Snai2 (snail family zinc finger 2): Snai2<tm2Grid>/Snai2<tm2Grid> PMID:9659933

Further genes annotated to more specific terms (7):
- Nfkbiz (nuclear factor of kappa light polypeptide gene enhancer in B cells inhibitor, zeta)
- Muc5ac (mucin 5, subtypes A and C, tracheobronchial/gastric)
- Cd36 (CD36 molecule)
- Thbs1 (thrombospondin 1)
- Nrtn (neurturin)
- Fas (Fas cell surface death receptor)
- Spns2 (SPNS lysolipid transporter 2, sphingosine-1-phosphate)

Phenotype: abnormal conjunctiva morphology
any structural anomaly of the mucous membrane that lines the inner surface of the eyelids and the front of the eyeball
Identifier: MP:0001310
Parent terms: is a abnormal anterior eye segment morphology; is a abnormal ocular surface morphology
Child terms with annotated genes: ocular pterygium (1); abnormal conjunctival epithelium morphology (6); abnormal conjunctival vasculature morphology (1); abnormal palpebral conjunctiva morphology (1); abnormal bulbar conjunctiva morphology (1)
